developmental and epileptic encephalopathy 80
Homo sapiens, Rat Genome Database disease ontology annotations

A developmental and epileptic encephalopathy characterized by onset in the first year of life of refractory seizures, severe global developmental delay, and defective synthesis of glycosylphosphatidylinositol that has material basis in homozygous or compound heterozygous mutation in the PIGB gene on chromosome 15q21.3.

Identifier: DOID:0112216
Synonyms: DEE80; early infantile epileptic encephalopathy 80; EIEE80; glycophosphatidylinositol biosynthesis defect 20; glycosylphosphatidylinositol biosynthesis defect 20; GPIBD20
Parent terms: is a early infantile epileptic encephalopathy; is a autosomal recessive disease; is a developmental and epileptic encephalopathy; is a Glycosylphosphatidylinositol Deficiency
Evidence codes: IAGP association of genotype and phenotype

Genes annotated directly (1):
- PIGB (phosphatidylinositol glycan anchor biosynthesis class B): IAGP from ClinVar; IAGP from OMIM; IAGP from ClinVar PMID:16199547; 3 more
